Term: ICD10:I88
Species: Homo sapiens
Database: DISEASES (Jensen lab), knowledge channel; confidence from 1 to 5

Genes annotated directly (1):
- ITPKC (inositol-trisphosphate 3-kinase C): confidence 5, MedlinePlus
